# regulation of cysteine-type endopeptidase activity

Organism: Homo sapiens
Source: miEAA, miRPathDB GO Biological process mature

microRNAs (31):
- hsa-miR-451a
- hsa-miR-641
- hsa-miR-34a-3p
- hsa-miR-200b-3p
- hsa-miR-133a-3p
- hsa-miR-3617-5p
- hsa-miR-23a-3p
- hsa-miR-376c-3p
- hsa-miR-143-3p
- hsa-miR-429
- hsa-miR-29a-3p
- hsa-miR-21-5p
- hsa-miR-200c-3p
- hsa-miR-125a-5p
- hsa-miR-22-3p
- hsa-miR-126-3p
- hsa-miR-34a-5p
- hsa-miR-323a-3p
- hsa-miR-133b
- hsa-miR-145-5p
- hsa-miR-625-3p
- hsa-miR-146a-5p
- hsa-miR-138-5p
- hsa-miR-125b-5p
- hsa-miR-92a-2-5p
- hsa-miR-214-3p
- hsa-miR-199a-5p
- hsa-miR-199a-3p
- hsa-miR-302a-5p
- hsa-miR-130a-3p
- hsa-miR-200a-3p
